# 15785753-Table2

Organism: Homo sapiens
Source: Harmonizome dataset GeneSigDB Published Gene Signatures
Set type: PubMedID
Association: gene-PubMedID associations by PubMedID of publication reporting gene signature
Measurement: association by data aggregation

Genes (14):
ADAM30, BMP8A, BMP8B, CAP1, HEYL, HPCAL4, MYCL, NOTCH2, NT5C1A, OXCT2, PPIE, PPT1, RLF, TRIT1

Study: PMID:15785753
Link: http://genesigdb.org/genesigdb/signaturedetail.jsp?signatureId=15785753-Table2
